# ZNF449 (zinc finger protein 449)

Organism: Homo sapiens
Source: ChEA3 tissue library, brain
Content: genes co-expressed with the factor in samples of this tissue

Co-expressed genes (300):
SUB1, SEPTIN7, PHF3, CTC-471F3.5, U82695.5, BIRC6, CHD9, DNAJC10, RP1-138B7.6, CCDC88A, ARL6IP1, CACNB2, NBEA, PUS7L, USP9X, TAOK1, CEP170, CKAP5, PPP1R12A, UGGT2, SESN3, VPS13C, DDX6, DNAJB14, DST,
EGFLAM, SFT2D2, RGPD6, PGAP1, BTAF1, BLOC1S6, INTU, PCNX1, C2CD5, MCFD2, ZNF638, HERC1, CCDC82, ANKRD36BP2, TMX3, GOLGB1, EIF4E, NEK1, PPFIA2, PJA2, PAFAH1B2, HEATR5A, SDCBP, KPNA5, PTPRM,
ACSL3, EYA4, USP9Y, TBC1D8B, FAABTP, RPAP2, ATP9B, GIT2, USP34, CEP350, RIMKLB, FAR1, TNIK, SNX13, DOP1A, RFX3, HERC4, ZDBF2, KCNK7, ADGRB3, THOC2, TTC3, SMG1, AKT3, ADAM9,
UBE3A, TFPI, ZMYM2, VPS13A, DOCK7, DZIP3, GRIA2, FAM241A, RANBP2, CPD, DMD, FRK, CD164, SULT1B1, ZEB1, ATAD1, TMEM45A, PDS5B, PHC3, NCKAP1, LRP6, MORC4, USP33, FER, KCNH7,
DPY19L2P1, ROBO2, PAK3, GRIA3, DDX3X, MON2, SACS, FAM171B, TTN, HMGCS1, PTGIS, SRGAP2C, MAGI1, OGT, TRPM7, ATM, ITPRID2, MATR3, TMED7, ZSCAN30, TMEM81, ASB3, SCN1A, ROBO1, APC,
ARHGAP12, SF3B1, ADAMTS3, U82670.9, FSIP2, FUT9, MIPOL1, NR2C2, ANKRD36, ACADSB, MACF1, MYEF2, DYNC2H1, SEL1L, WDPCP, ARHGAP5, SBF2, SPAG9, XPO1, SP3, LIFR, OGA, SPRED1, MAP2, ASTN2,
FAT3, TMEM170B, HTN1, MAP3K1, MPDZ, LRP1B, ANK2, AFF4, SNX14, PCM1, FASTKD2, ZBTB33, DPY19L2, MPHOSPH9, RUFY3, BLTP1, TMEM212, EXOC1, TMEM182, ATP2C1, LRRC7, PTPRZ1, CAPZA2, NEDD4, PTK2,
HECTD2, PIK3CA, PTPRG, PCMTD2, RIF1, PIK3C3, ZNF736, CPNE8, BMP2K, ZYG11B, SCYL2, AHCTF1, TIGD1, UBA6, TMEM132B, ANKRD36C, ZNF292, PDE4D, CNTNAP3B, ARHGAP21, EDEM3, RP11-517P14.7, RLIM, ETV5, ZNF417,
VCPIP1, CCDC66, CLTC, CHD6, ATG2B, ITPR2, AC103564.6, RB1CC1, FTO, NOTCH2, ABI2, RELCH, PPP6R3, PKD2, CDC27, MIA3, NOPCHAP1, MYSM1, RP11-98J23.2, TBC1D8, EMC2, RHOT1, TNKS2, CDK1, RP13-461N9.2,
NTRK3, ATP13A3, SNTG1, CATSPERE, CDC42BPA, ADD3, AP000769.1, ZNF451, ZNF436, DNAH7, CHSY3, ADAM32, ASAH2B, CTNND1, STXBP3, DGKI, TASOR, FNIP1, PCMTD1, NF1, ARHGEF12, POGZ, ANKRD50, SLC35F1, DCUN1D4,
TRIP12, FEM1B, CHD1, SBNO1, WDFY3, TRPS1, RAPGEF2, CYSLTR1, BRWD1, XAF1, ANKRD12, ALG10B, PTPN4, TRIP11, ORC4, CALU, MMP16, ANKIB1, DLG1, SEPTIN11, BRAF, KIAA1328, DCP2, MYO9A, COPB1,
TAF2, DMXL2, TOP2B, CPLANE1, SEC61A2, TRAPPC6B, ABCA5, BMPR2, MORF4L2, PIKFYVE, AL023806.1, ERC2, PHF20L1, NNT, CSRNP3, ALMS1, RBL2, EPHA6, FNDC3A, ZNF644, MT-CYB, CDK14, GPD2, CSMD1, SLMAP
